Organism: Pseudomonas aeruginosa PAO1
Source: Gene Ontology annotations
Aspect: biological process
Evidence codes: IEA electronic annotation

Genes annotated directly (3):
- PA3963 (transporter): involved in, IEA
- PA2435 (cation-transporting P-type ATPase): involved in, IEA
- PA3690 (metal-transporting P-type ATPase): involved in, IEA

GO term: cadmium ion transmembrane transport
A process in which a cadmium ion is transported from one side of a membrane to the other by means of some agent such as a transporter or pore.
Identifier: GO:0070574
Synonyms: cadmium ion membrane transport; transmembrane cadmium transport
Parent terms: is a cadmium ion transport; is a monoatomic cation transmembrane transport
